Organism: Sus scrofa
Source: Gene Ontology annotations
Aspect: biological process
Evidence codes: IEA electronic annotation

Genes annotated directly (1):
- NUDT18 (nudix hydrolase 18): involved in, IEA

GO term: dADP catabolic process
The chemical reactions and pathways resulting in the breakdown of dADP, deoxyadenosine diphosphate (2'-deoxyadenosine 5'-diphosphate).
Identifier: GO:0046057
Synonyms: dADP breakdown; dADP catabolism; dADP degradation
Parent terms: is a purine deoxyribonucleotide catabolic process; is a purine deoxyribonucleoside diphosphate catabolic process; is a deoxyribonucleoside diphosphate catabolic process; is a dADP metabolic process
